Gene-disease associations from all sources, text mining included, DisGeNET
Organism: Homo sapiens

Dominant beta-thalassemia: HBB, CSF2RB, HBA1, HBA2, HBG2
Dominant drusen: EFEMP1, PRPH, PRPH2, TST
Dominant dystrophic epidermolysis bullosa, albopapular type (disorder): COL7A1, IGAN1
Dominant thalassemia: HBB
Dominantly inherited sensory neuropathy: TOP2B, SLC4A7
Donnai-Barrow syndrome: LRP2, MCF2L
Dorsal column degeneration: ATXN1
Dorsal subluxation of ulna: SHOX
Dorsolateral bowed, short radii: SHOX
Double Outlet Right Ventricle, Noncommitted VSD: GDF1, YES1, CFC1
Double Outlet Right Ventricle, Subaortic VSD: GDF1, YES1, CFC1
Double Outlet Right Ventricle, Subpulmonary VSD: GDF1, YES1, CFC1
Double coronary vessel disease: PON1
Double cortex: DCX, COL4A5, PAFAH1B1, PAK3
Double expressor lymphoma: BCL2, MYC, BCL6, ZC3H12D
Double inlet left ventricle: ASD1, GATA4, MTHFR, CHDH
Double outlet left ventricle: GATA6
Double outlet right ventricle with doubly committed ventricular septal defect and pulmonary stenosis: MCTP2
Double structure: CYLD, MPZ, TNMD, MFT2
Double-layered patella: SLC26A2
Doughnut Lesions of Skull, Familial: SGMS2
Dowling-Degos disease 1: KRT5, ADAM10, POFUT1, POGLUT1
Downbeat nystagmus: CACNA1A, COQ2, ANO10
Dream disorder: ABCB6
Dream enactment behavior: REM1
Dressing Apraxia: BCL11A, FOXP2
Drooping nasal tip: ATN1, TCF4, COG4
Drop Attack: FOLR1, TRNK, TK2, SYNGAP1
Dropped head syndrome: LMNA, MYH7, VCP
Drug Metabolism, Poor, CYP2C19-Related: CYP2C19
Drug Metabolism, Poor, CYP2D6-Related: CYP2D6
Drug Overdose: AGT, AVP
Drug abuse or dependence: CCAR1
Drug exanthem: CRP, CSF2, CXCL8
Drug pseudoallergy: ARSA, IFNG, NHS, MARCHF1
Drug withdrawal syndrome: ACOT11
Drug-induced erythema multiforme: IFNG, TNF
Drug-induced hemolytic anemia: G6PD
Drug-induced hyperprolactinemia: PRL
Drug-induced immune hemolytic anemia: EMP1
